Organism: Homo sapiens
Source: Probes & Drugs

Targets (8):
- CYP1A2 (cytochrome P450 family 1 subfamily A member 2): biochemical pActivity 6.02
- CYP2B6 (cytochrome P450 family 2 subfamily B member 6): biochemical pActivity 5.44
- CYP2C19 (cytochrome P450 family 2 subfamily C member 19): biochemical pActivity 6.08
- CYP2C8 (cytochrome P450 family 2 subfamily C member 8): biochemical pActivity 5.84
- CYP2C9 (cytochrome P450 family 2 subfamily C member 9): biochemical pActivity 5.22
- CYP2D6 (cytochrome P450 family 2 subfamily D member 6 (gene/pseudogene)): biochemical pActivity 5.91
- CYP2E1 (cytochrome P450 family 2 subfamily E member 1): biochemical pActivity 4.3
- CYP3A4 (cytochrome P450 family 3 subfamily A member 4): biochemical pActivity 5.31

Compound: PD218286
